Organism: Candida parapsilosis CDC317
Source: Gene Ontology annotations
Aspect: biological process
Evidence codes: IEA electronic annotation

Genes annotated directly: acts upstream of or within, IEA (9):
TPM2, MYO1, MYO5, SEP7, MYO2, ARP3, SCP1, YPT31, WAL1

Further genes annotated to more specific terms (13):
BNI1, CDC14, COF1, CPAR2_206890, CPAR2_400520, CPAR2_803250, CPAR2_806430, FKS1, KIN2, MLC1, RGD1, RVS161, TUB4

GO term: mitotic cytokinesis
A cell cycle process that results in the division of the cytoplasm of a cell after mitosis, resulting in the separation of the original cell into two daughter cells.
Identifier: GO:0000281
Synonyms: cytokinesis after mitosis
Parent terms: is a cytoskeleton-dependent cytokinesis; is a mitotic cell cycle process
Child terms with annotated genes: mitotic actomyosin contractile ring maturation (1); mitotic cytokinetic process (13); protein localization to mitotic actomyosin contractile ring (1)
